KNTC1
Homo sapiens, miEAA, NPInter mature

microRNAs (2):
- hsa-miR-183-3p
- hsa-miR-149-3p
